A2780
Homo sapiens, Harmonizome dataset GDSC Cell Line Gene Expression Profiles

Human ovarian carcinoma cell line. (BRENDA Tissue and Enzyme Source Ontology, BTO_0002549)

Set type: cell line
Association: gene-cell line associations by differential expression of gene across cell lines
Measurement: gene expression by microarray

High expression (219):
RSU1, ARMC9, CLDN17, ARHGAP28, SPRY1, SHOX2, PI15, GLT8D2, DMD, LOC284244, SNRNP40, CXXC4, SCN9A, IL1RAPL2, GALNT4, CFHR2, SLC25A12, PCM1, SPRY2, DNM3, EPHA3, FGF21, GTF2A1, GRIK1, SH3BGR,
SNX16, DYNC1I2, ONECUT1, FERMT2, RBM12, TRPC4, GLRX2, MMP10, GPM6A, DLX2, ANO3, CDC73, CLDN8, HLCS, PBX3, DSPP, ORC2, OLFML1, ACTN3, LRRTM4, SIX5, CACNA2D1, CFH, SMARCAL1, BCKDHB,
TEX15, SCYL2, ANAPC1, SLIT2, SLC7A2, CALCRL, PDE1A, GOT1, CUBN, KLHL12, MLLT10, CHM, ANK3, KIAA0753, EPOR, PIGC, CCNJ, PIP5K1A, RGS2, SPATA6, CPSF6, CARTPT, PECR, FGF20, HGF,
EIF4ENIF1, EXOSC8, AP3B1, ID4, DLX6, SPRED2, FKBP5, HRC, RCOR3, MEOX2, SPAG7, NAALAD2, RBMS3, ARMCX5, ITGAV, ZIC1, RANBP17, PDGFRL, ECPAS, BCL9, GRID2, SIAH1, PRKG1, CPA2, ZNF460,
ZNF586, HSPA9, LRIG2, CCND2, CKS1B, DRG1, TBCE, RFX2, GTPBP4, COPG2IT1, TAC1, ANGPTL3, MEIS2, RAB3GAP2, MAP2K4, ELP3, NHERF2, MSH6, HTR2B, B4GALT6, SLC39A9, GART, COG2, RBBP4, NGDN,
TCEA1, KCTD20, MAP2K6, SUPT16H, DYNC2H1, ARNT, ABCC6, MAPKAPK5, TOPORS, SS18, TTLL3, WIF1, ZFP69B, LIN28A, CSTF3, NOVA1, CCR1, PSAT1, PEX2, ELAVL1, WDR19, HAT1, NFU1, MMP3, ABI2,
POSTN, NID1, PYGM, ZNF550, MBL2, POU3F3, SSB, GPATCH2, TMEM80, TARS2, N4BP2L2-IT2, ADAMTS3, SPIN2A, CBL, POGZ, MEST, EP400, TUBD1, GIMAP4, THRAP3, IARS2, SINHCAF, TWIST1, DDR2, NBR2,
ASH1L, CYP20A1, PRMT5, SIX1, CUL4A, F2, NR2F1, WDR73, HMG20A, SLC16A1, ASCC3, SEPHS1, SOSTDC1, DOCK1, E2F5, KMT5A, SPAST, PRDM5, TRPM3, POLR3E, TUT4, FOLH1B, PCCB, RGS1, ACOT13,
NIF3L1, PHF21A, EIF5A, NAP1L3, STRN3, GRIA4, CNOT1, NTS, CBX8, SIRT1, TLR3, HNRNPC, CA14, ZBTB40, TAS2R14, LIPA, CELA2B, MMRN1, TLE4

Low expression (248):
ATOSB, MAPK8IP3, TSPAN5, ACOT8, MYD88, KIF13B, DHRS1, SSX3, FOXO1, NR3C1, ALK, ABCD1, PPP3CA, GTF3C5, HPGD, ARHGAP26, CDK14, ZHX2, IRF7, TLE1, FOXP1, KLF12, MT1F, KCTD2, CCDC28A,
XYLT2, SSH3, CD83, PADI1, ZNF544, PRUNE2, TAOK3, GDPD5, MET, EZR, UBOX5, OXTR, CXCL8, PYCR1, PDE4B, HSP90AA1, HYI, SERPINE2, ZC3H12A, NEU3, SBNO2, SLCO2A1, HTRA2, ACSL5, MYLIP,
MGAT4A, AP1S2, FHOD1, STAU1, MEGF9, FIG4, MCF2, LRRC37A, CYBB, SPATA1, HOXA5, ZBTB18, NPR2, CARD10, MUC5AC, VPS33A, SIRT6, AKT3, CTSS, LMBR1L, LRRFIP1, SLC9A8, ARHGEF15, DLGAP4, LARGE1,
ABI3BP, LRRN2, EPM2AIP1, ARL4C, MARCHF2, MT2A, NTAN1, HIVEP2, CHST2, MT1X, LIME1, RAB5C, TRIB2, GMIP, STAG3, BDH1, SDHAP1, CACNB1, FGF12, PPP4R4, POLL, MINK1, BAMBI, SNX19, IRF5,
SETBP1, CLDN15, ADRA1A, ELMO3, ATP1B1, PDE6D, GSDMB, BCAN, ZNF747, HECTD3, DIP2A, TJP2, SLC38A12, PLCB1, CHST1, KAT2B, ELL2, IL1RAPL1, VNN2, ASB9, HHAT, SGK3, CYB5A, MKNK1, MYO6,
PARP12, CHST8, RFPL3, SIRT7, HECA, CFL1, IRX5, TREX1, RNF24, OGFRL1, DNAAF11, CANT1, CAMKV, RAI2, SHARPIN, CDADC1, MOSPD3, THRA, ATXN1, CPVL, LCMT2, CEACAM3, GAN, LAMB1, WDTC1,
SLC1A7, MLH1, RPS6KA2, SFXN3, SIM2, ANKEF1, ARHGEF18, CRIM1, ALS2CL, HLA-DOA, HAMP, ARHGAP6, HAND1, JAK1, MT1G, F8A1, BMAL2, ZNF22, LGALS8, GCA, MAF, GPR68, AREG, KANK1, IGLV2-14,
RASSF2, SYNGR2, GLRX, MYRIP, TMSB10, IL15, NRP2, HIPK2, PLEKHB2, AHR, SRD5A2, PMEPA1, SLC39A8, VAV2, CSRP1, DAPP1, CD55, PHF20L1, SLC1A1, CAPN10, HLA-A, RHOD, TTC9, SPSB1, SNAP29,
PNMA3, A2M, PDE10A, TCL6, SPATS2L, SKAP2, SPRR2B, ZNHIT1, SNTA1, DAB2, PLAT, LIMK1, PEX26, DEXI, PMAIP1, RASSF7, MRPS10, HOXA10, FAIM2, TRANK1, WWP2, SGK1, NCR2, ZNF250, ENPEP,
MRM2, GATAD2A, TAGLN2, VIPR2, LHPP, CPNE1, PFKP, SSTR3, XDH, ZNF426, ACTN4, TNIP1, PTGER4, PCNX2, GH1, DUSP4, LLGL1, PIGT, B4GALT2, ITGB4, SLC4A3, ME3, HHLA1
